primary failure of tooth eruption
Xenopus laevis, Alliance of Genome Resources disease annotations

A tooth disease characterized by incomplete tooth eruption despite the presence of a clear eruption pathway that has material basis in heterozygous mutation in the PTHR1 gene on chromosome 3p21.31.

Identifier: DOID:0111341
Synonyms: dental noneruption; PFE; Posterior Openbite, Familial; POSTERIOR OPENBITE MALOCCLUSION, FAMILIAL; Primary Failure of Eruption, Nonsyndromic; Primary Retention of Teeth
Parent terms: is a autosomal dominant disease; is a tooth disease
Evidence codes: IEA electronic annotation

Associated genes (2):
- pth1r.L (parathyroid hormone 1 receptor L homeolog): implicated via orthology, IEA based on PTH1R (Hsa)
- pth1r.S (parathyroid hormone 1 receptor S homeolog): implicated via orthology, IEA based on PTH1R (Hsa)
